Gene group: Tgf-beta type ii receptors (TGF-RII)
Species: Drosophila melanogaster
Database: FlyBase gene groups
Identifier: FBgg0001089
Parent terms: subgroup of Tgf-beta receptor family (TGF-R)

Members (2):
- put (punt)
- wit (wishful thinking)
